Organism: Homo sapiens
Source: DisGeNET, all sources
Class: Congenital Abnormality

Score 0.1 to 0.3 (11):
DYRK1A, BPTF, FOXG1, KCNQ1, MECP2, MTM1, PEX6, HUWE1, SLC9A6, RARS2, NACC1

Score below 0.1, mostly text-mined (2):
- RUSC2 (RUN and SH3 domain containing 2)
- ARFGEF2 (ARF guanine nucleotide exchange factor 2)

Disease: Secondary microcephaly
UMLS: C0431352
